# GSK301362A

Organism: Homo sapiens
Source: Probes & Drugs

Targets (9):
- AAK1 (AP2 associated kinase 1): inhibitor; biochemical pActivity 5.7
- ACAD8 (acyl-CoA dehydrogenase family member 8): inhibitor; biochemical pActivity 5.76
- ADCK1 (aarF domain containing kinase 1): inhibitor; biochemical pActivity 5.82
- CHUK (component of inhibitor of nuclear factor kappa B kinase complex): biochemical pActivity 5.0
- IKBKB (inhibitor of nuclear factor kappa B kinase subunit beta): biochemical pActivity 6.3
- PDGFRB (platelet derived growth factor receptor beta): inhibitor; biochemical pActivity 5.79
- PIM2 (Pim-2 proto-oncogene, serine/threonine kinase): inhibitor; biochemical pActivity 5.82
- TAOK1 (TAO kinase 1): inhibitor; biochemical pActivity 5.82
- TAOK3 (TAO kinase 3): inhibitor; biochemical pActivity 5.8
